Organism: Homo sapiens
Source: miEAA, NPInter mature

microRNAs (17):
hsa-miR-221-3p, hsa-miR-877-3p, hsa-miR-4261, hsa-miR-548k, hsa-miR-875-3p, hsa-miR-522-3p, hsa-miR-122-3p, hsa-miR-760, hsa-miR-548n, hsa-miR-324-3p, hsa-miR-3173-3p, hsa-miR-590-3p, hsa-miR-589-3p, hsa-miR-641, hsa-miR-3121-3p, hsa-miR-224-3p, hsa-miR-126-3p

microRNA set: TUBA1C
